# regulation of intracellular pH

Organism: Bos taurus
Source: Gene Ontology annotations
Aspect: biological process
Evidence codes: IBA biological aspect of ancestor; IEA electronic annotation; ISS sequence or structural similarity

Any process that modulates the internal pH of a cell, corresponding to a change in hydrogen ion concentration.

Genes annotated directly (6):
- CA2 (carbonic anhydrase 2): involved in, IBA; ISS
- CHP1 (calcineurin like EF-hand protein 1): involved in, ISS; IEA
- SLC9A1 (solute carrier family 9 member A1): involved in, ISS; IBA; IEA
- SLC9A2 (solute carrier family 9 member A2): involved in, IBA; IEA
- SLC9A3 (solute carrier family 9 member A3): involved in, IBA; IEA
- SLC9A5 (solute carrier family 9 member A5): involved in, IBA; IEA

Genes annotated directly: involved in, IEA (6):
ADCY10 ATP1A4 HVCN1 LACC1 SLC9A9 TM9SF4

Genes annotated directly: involved in, IBA (11):
ATP6AP1, GPR39, SLC4A10, SLC4A4, SLC4A5, SLC4A7, SLC4A8, SLC4A9, SLC9A4, SLC9A8, SLC9C1

Further genes annotated to more specific terms (29):
- ATP6AP2 (ATPase H+ transporting accessory protein 2)
- ATP6V0A1 (ATPase H+ transporting V0 subunit a1)
- ATP6V0A2 (ATPase H+ transporting V0 subunit a2)
- ATP6V0A4 (ATPase H+ transporting V0 subunit a4)
- ATP6V0D1 (ATPase H+ transporting V0 subunit d1)
- ATP6V0D2 (ATPase H+ transporting V0 subunit d2)
- ATP6V1B1 (ATPase H+ transporting V1 subunit B1)
- ATP6V1B2 (ATPase H+ transporting V1 subunit B2)
- ATP6V1D (ATPase H+ transporting V1 subunit D)
- ATP6V1H (ATPase H+ transporting V1 subunit H)
- CFTR (CF transmembrane conductance regulator)
- CLN3 (CLN3 lysosomal/endosomal transmembrane protein, battenin)
- CLN5 (CLN5 intracellular trafficking protein)
- GPHR (G protein-coupled receptor 89A)
- GRN (granulin precursor)
- LAMP1 (lysosomal associated membrane protein 1)
- PPT1 (palmitoyl-protein thioesterase 1)
- RAB20 (RAB20, member RAS oncogene family)
- RAB38 (RAB38, member RAS oncogene family)
- RAB39A (RAB39A, member RAS oncogene family)
- RAB7A (RAB7A, member RAS oncogene family)
- RNASEK (ribonuclease K)
- SLC26A3 (solute carrier family 26 member 3)
- SLC7A11 (solute carrier family 7 member 11)
- TMEM175 (transmembrane protein 175)
- TMEM87A (transmembrane protein 87A)
- TMEM9 (transmembrane protein 9)
- TPCN2 (two pore segment channel 2)
- VMA22 (vacuolar ATPase assembly factor VMA22)

Identifier: GO:0051453
Synonyms: cell pH regulation; cellular hydrogen ion homeostasis; cellular pH regulation; pH regulation in cell; proton homeostasis; regulation of cell pH
Parent terms: is a regulation of pH; is a intracellular monoatomic cation homeostasis; is a regulation of biological quality
Child terms with annotated genes: intracellular pH reduction (24); intracellular pH elevation (5)
